# JNK cascade

Organism: Rattus norvegicus
Source: Gene Ontology annotations
Aspect: biological process
Evidence codes: IBA biological aspect of ancestor; IDA direct assay; IEA electronic annotation; IMP mutant phenotype; ISO sequence orthology; ISS sequence or structural similarity; NAS non-traceable author statement

A MAPK cascade containing at least the JNK (MAPK8) MAP kinase. It starts with the activation of JUN3K (a MAPK3K), which activates JNKK a MAP2K), which in turn activates JNK. The cascade can also contain an additional tier: the upstream MAP4K. The kinases in each tier phosphorylate and activate the kinases in the downstream tier. The JNK cascade is activated by stress signals, as well as by G protein-coupled receptors, growth factors, and cytokines, and results in cellular responses such as cell proliferation, cell differentiation, apoptosis and inflammation.

Genes annotated directly (28):
- Irak4 (interleukin-1 receptor-associated kinase 4): involved in, IMP PMID:15890643
- Map3k13 (mitogen-activated protein kinase kinase kinase 13): involved in, IEA; IBA; ISO
- Map3k15 (mitogen-activated protein kinase kinase kinase 15): involved in, IBA
- Map3k7 (mitogen activated protein kinase kinase kinase 7): involved in, ISS; IBA; IEA; ISO
- Map3k5 (mitogen-activated protein kinase kinase kinase 5): involved in, IDA PMID:12524169; IBA; ISO
- Mapk9 (mitogen-activated protein kinase 9): involved in, IDA PMID:10051439; IBA; ISO
- Map2k7 (mitogen activated protein kinase kinase 7): involved in, IDA PMID:10051439; IDA PMID:11849756; IDA PMID:15680699; IDA PMID:17064355; 1 more
- Mapk10 (mitogen activated protein kinase 10): involved in, IDA PMID:10051439; IDA PMID:15680699; ISS; IBA; 1 more
- Map3k1 (mitogen-activated protein kinase kinase kinase 1): acts upstream of or within, ISO | involved in, ISO
- Mapk8ip2 (mitogen-activated protein kinase 8 interacting protein 2): acts upstream of or within, ISO | involved in, IBA
- Mapk8 (mitogen-activated protein kinase 8): involved in, ISS; IBA; ISO
- Traf6 (TNF receptor associated factor 6): involved in, IMP PMID:15890643
- Irak1 (interleukin-1 receptor-associated kinase 1): involved in, IMP PMID:15890643
- Becn1 (beclin 1): involved in, IMP PMID:27769861
- Mapk8ip1 (mitogen-activated protein kinase 8 interacting protein 1): involved in, IBA
- Casr (calcium-sensing receptor): involved in, IMP PMID:15084499
- Sh3bp5 (SH3-domain binding protein 5): involved in, NAS PMID:12167088
- Mapk8ip3 (mitogen-activated protein kinase 8 interacting protein 3): acts upstream of or within, ISO | involved in, ISO
- Ptk2 (protein tyrosine kinase 2): involved in, IMP PMID:12782622
- Maged1 (MAGE family member D1): involved in, IEA
- Map3k12 (mitogen activated protein kinase kinase kinase 12): involved in, IEA; IBA; ISO
- Map3k6 (mitogen-activated protein kinase kinase kinase 6): involved in, IBA
- Map3k20 (mitogen-activated protein kinase kinase kinase 20): involved in, ISS; IEA; ISO
- Map3k11 (mitogen-activated protein kinase kinase kinase 11): involved in, IDA PMID:15680699; IDA PMID:17064355; IBA; IEA; 1 more
- Map1lc3a (microtubule-associated protein 1 light chain 3 alpha): involved in, IMP PMID:27769861
- Ptger4 (prostaglandin E receptor 4): involved in, IDA PMID:19233324
- Myd88 (MYD88, innate immune signal transduction adaptor): involved in, IMP PMID:15890643
- Map2k4 (mitogen activated protein kinase kinase 4): involved in, IDA PMID:17064355

Genes annotated directly: acts upstream of or within, ISO (10):
- Ercc6 (ERCC excision repair 6, chromatin remodeling factor)
- Fgf12 (fibroblast growth factor 12)
- Fgf14 (fibroblast growth factor 14)
- Hacd3 (3-hydroxyacyl-CoA dehydratase 3)
- Nphs1 (NPHS1 adhesion molecule, nephrin)
- Ror2 (receptor tyrosine kinase-like orphan receptor 2)
- Spag9 (sperm associated antigen 9)
- Stradb (STE20 related adaptor beta)
- Tnf (tumor necrosis factor)
- Wnt5a (Wnt family member 5A)

Genes annotated directly: involved in, IEA; ISO (5):
- Jun (Jun proto-oncogene, AP-1 transcription factor subunit)
- Lrrk2 (leucine-rich repeat kinase 2)
- Map4k1 (mitogen activated protein kinase kinase kinase kinase 1)
- Smad3 (SMAD family member 3)
- Tlr7 (toll-like receptor 7)

Genes annotated directly: involved in, ISO (4):
- Nfkb1 (nuclear factor kappa B subunit 1)
- Daxx (death-domain associated protein)
- Tlr3 (toll-like receptor 3)
- Atf2 (activating transcription factor 2)

Identifier: GO:0007254
Synonyms: c-Jun N-terminal kinase cascade; MAPK8 cascade
Parent terms: is a MAPK cascade
